Disease: neurodevelopmental disorder with seizures, hypotonia, and variable spasticity
Species: Homo sapiens
Database: Rat Genome Database disease ontology annotations
Description: An autosomal recessive intellectual developmental disorder characterized by global developmental delay with limited or no speech, intellectual disability, ataxia-dystonia, and epilepsy that has material basis in homozygous mutation in the PGBD5 gene on chromosome 1q42.
Identifier: DOID:0070696
Synonyms: NEDSHS
Parent terms: is a autosomal recessive intellectual developmental disorder; is a epilepsy; is a Muscle Hypotonia; is a Muscle Spasticity
Evidence codes: IAGP association of genotype and phenotype

Genes annotated directly (1):
- PGBD5 (piggyBac transposable element derived 5): IAGP from ClinVar; IAGP from OMIM
